GOBP_RESPONSE_TO_SALT
Homo sapiens, MSigDB 2026.2.Hs, GO biological process

response to salt

Exact source: GO:1902074

Members (21):
- ALPL (alkaline phosphatase, biomineralization associated)
- EDNRB (endothelin receptor type B)
- SLC26A5 (solute carrier family 26 member 5)
- RNLS (renalase, FAD dependent amine oxidase)
- DAB2 (DAB adaptor protein 2)
- PHEX (phosphate regulating endopeptidase X-linked)
- NEFL (neurofilament light chain)
- SLC12A3 (solute carrier family 12 member 3)
- HNRNPA1 (heterogeneous nuclear ribonucleoprotein A1)
- ANKH (ANKH inorganic pyrophosphate transport regulator)
- ABCC6 (ATP binding cassette subfamily C member 6)
- EDN1 (endothelin 1)
- TGFB1 (transforming growth factor beta 1)
- HSF1 (heat shock transcription factor 1)
- HNRNPD (heterogeneous nuclear ribonucleoprotein D)
- MAPK13 (mitogen-activated protein kinase 13)
- FGF23 (fibroblast growth factor 23)
- DAXX (death domain associated protein)
- XPO1 (exportin 1)
- ZC3H12A (zinc finger CCCH-type containing 12A)
- NPR2 (natriuretic peptide receptor 2)
